PMC5362546 F2
Homo sapiens, Enrichr library PFOCR Pathways 2023

Study: PMC5362546
Set type: genes read from a pathway figure of a published paper
Resource: https://pfocr.wikipathways.org/

Genes (11):
AFAP1, CDH1, E2F3, EZH2, LASP1, PFN1, RAB10, RAB11B, RAC2, RHOC, ZEB1
